Organism: Homo sapiens
Source: ChEA3 tissue library, circulatory
Content: genes co-expressed with the factor in samples of this tissue

Co-expressed genes (300):
OR2T5, OR2T29, TAAR5, KRTAP20-4, OR2T34, TPRX1P1, OR51G1, KRTAP6-3, OR4S2, TRAV25, TRBV25OR9-2, IFNA14, AC011513.3, RP11-1H8.6, CRYGB, KRTAP19-3, CYCTP, DNM1P49, HMHB1, IFNA10, KRTAP9-8, OR7D4, REG3G, RP1-281E18.1, RP11-168J5.2,
RP11-408E5.4, RP11-51L5.7, RP11-805L22.1, SOCS2P1, TRIM77BP, ZCCHC13, OR10G1P, RP11-513D4.3, KRTAP4-4, OR4A11P, OR8B8, IQCF5, OR5A1, OR5BS1, AC007908.1, OR7G3, GLYCAM1, OR56A1, TRAV7, SPPL2C, RP11-1166P10.8, SNX3P1Y, OR51A7, OR52E2, RP11-88L20.1,
RP11-3M1.3, SETD6P1, OR3A5P, OR51S1, HNRNPMP2, ACTRT2, OR13H1, PADI6, DEFB118, ZNRF4, GJB1, VN1R40P, SLC6A18, OR51A4, TEKTL1, MRM3P1, OR2Y1, CXorf66, OR5D18, OR2T3, KRT76, KCNK16, OR1M1, OR4K14, RP1-81D8.5,
KIF2B, FAM181A, MSGN1, OR8K5, OR4X1, ATOH1, OR4S1, FEZF1, LMX1A, OR4B1, KRTAP10-2, HTR1A, CST9, CATSPER4, KRTAP10-8, TM4SF5, RP1-200G19.1, ISX, MRGPRG, OR4D6, PRM2, RP11-293B20.2, CRYGC, S100A7P3, KIR2DL1,
OR4K17, OR5J2, TCP11X1, BPIFB2, NEUROG3, OR8B4, IGHV3OR16-15, AC104451.2, RP11-583F24.4, OR13A1, ANHX, OR52A1, CPXCR1, OR10D3, DEFB126, IGHV1OR21-1, KLK12, CCT8L2, RP11-216M21.9, ALOX15P2, KRT33A, KRT85, OLIG3, KRT71, HOXD12,
FRG2EP, NXF2, OR10H5, CLDN25, OR14A2, FAM236A, SLC6A19, KRTAP16-1, MRGPRX1, KIR2DL3, MS4A18, TRIM42, ZNF648, INS, VN1R4, RETNLB, OR5V1, CBY2, CYP2A7P1, CDX4, OR8G1, OR5AU1, KRTAP10-4, EIF4E1B, GLYATL3,
OR6B2, RP11-529P9.1, LGALS16, OR6V1, RNF17, KIR3DL3, AC004899.3, OR4L1, FCN2, OR11G2, OR10G8, OR2G3, RP5-859I17.3, PCDH8, LINC02572, NLRP4, OR52E4, LRRC52, FAM47A, TRAV1-1, OR4D10, OR1G1, OR4D9, DEFB119, OR51D1,
TGIF2LX, OR13C2, PGLYRP3, OR56A3, GSTA3, COL6A5, OR10P1, SLC22A12, SPMIP7, FGF4, WFDC10A, TFAMP2, LRFN2, OR6B1, GRXCR1, NEUROG1, OR4M1, CPLX2, TGM6, RP11-257I8.1, MORC1, CRHR1, RP11-1137G4.4, GPR31, OR2AJ1,
TUBA3GP, ZNF971P, TMEM247, MAS1L, ALPI, ADGRA1, LCE2D, LRIT1, PSKH2, UMOD, TRPC7, BPIFA1, RP11-1033H12.3, SLC22A10, ABCC12, PRAMEF12, PITPNM3, KRTAP10-7, OR10H4, TRAV29DV5, AVPR1B, TBATA, TAS2R40, PRG3, MYF6,
CLRN2, PRSS56, OR3A1, SLC22A24, AGXT2, RTP2, ADRA1B, NPVF, OR52K2, GPR25, GARIN5B, SLC22A7, OR14K1, AL022345.11, H4C7, AC254560.1, GOT1L1, HTR3D, AC084121.17, NKX6-3, PCARE, DEFB125, GPR149, OR2A14, NUP210P1,
RP11-351O2.2, SIGLEC29P, PLSCR5, NEU2, TMEM174, SCP2D1, OR51F2, OR10W1, ENPP7, APCS, OR9I1, ATP12A, OR52K1, DSCR4, SLCO6A1, OTOL1, GC, LCN8, SPATS1, LRRC30, TGM7, DRD3, WNT1, SPATA31D1, PDHA2,
OR4K13, IFNA2, USH1C, OR3A4P, LCN9, KRTAP4-11, SERPINA4, LCE4A, OR56B3P, PRSS54, CLEC6A, TMEM202, POU2AF2, OR6K2, RBBP8NL, SPATA31E3P, ABCG8, LRRTM1, OR2L5, SEMG2, MAGEB4, PRL, KRTAP10-11, OR4H12P, RTL4

Transcription factor: RFX6 (regulatory factor X6)
